Organism: Homo sapiens
Source: Harmonizome dataset DISEASES Text-mining Gene-Disease Association Evidence Scores 2025
Set type: disease
Association: gene-disease associations from automated text-mining of biomedical literature
Measurement: association by text-mining

Genes (42):
EDAR, AQP10, COL17A1, DST, GLA, EDARADD, EDA, NECTIN1, SPINK9, GJB6, FLG2, FLG, SPINK6, MRGPRD, PDE4A, TAC1, TGM5, IL31, DSG1, AP1S3, AQP5, DSG3, AQP6, IVL, AQP3,
IL22, IL17A, IL4, IL13, IL36R, DSC3, TNF, IL36RN, CXCL8, AQP8, IL31RA, CAMP, IL17C, HRH4, CHRM3, CARD14, ITPR2

Gene list: Pompholyx
